mRNA surveillance defective
Caenorhabditis elegans, WormBase phenotype annotations

Defects in the cellular machinery that targets aberrant mRNAs species (nonsense codons, splice errors, altered untranslated regions etc.) for degradation. In C. elegans, mutations in such loci often act as allele-specific non gene-specific recessive suppressors of certain allele phenotypes and cause abnormal morphogenesis of male and hermaphrodite genitalia.

Identifier: WBPhenotype:0001538
Parent terms: is a RNA processing variant

Genes whose perturbation gives this phenotype (115):
- acdh-4 (Short/branched chain specific acyl-CoA dehydrogenase, mitochondrial): (RNAi) WBPaper00040559
- adsl-1 (Adenylosuccinate lyase): (RNAi) WBPaper00040559
- B0250.19 (ncRNA): (RNAi) WBPaper00040559
- B0250.7 (DUF4258 domain-containing protein): (RNAi) WBPaper00040559
- B0280.9 (U3 small nucleolar RNA-associated protein 18 homolog): (RNAi) WBPaper00040559
- byn-1 (Cell adhesion protein byn-1): (RNAi) WBPaper00040559
- C23G10.2 (RutC family protein C23G10.2): (RNAi) WBPaper00040559
- C25A1.16 (uncharacterized protein): (RNAi) WBPaper00040559
- C48B6.2 (U3 small nucleolar ribonucleoprotein imp3): (RNAi) WBPaper00040559
- cars-1 (Cysteine--tRNA ligase, cytoplasmic): (RNAi) WBPaper00040559
- ctps-1 (CTP synthase): (RNAi) WBPaper00040559
- cyn-12 (Peptidyl-prolyl cis-trans isomerase): (RNAi) WBPaper00040559
- dhcr-7 (7-dehydrocholesterol reductase): (RNAi) WBPaper00040559
- E02H1.1 (putative dimethyladenosine transferase): (RNAi) WBPaper00040559
- eat-6 (Sodium/potassium-transporting ATPase subunit alpha): (RNAi) WBPaper00040559
- egl-45 (Eukaryotic translation initiation factor 3 subunit A): (RNAi) WBPaper00040559
- eif-1 (SUI1 domain-containing protein): (RNAi) WBPaper00040559
- eif-1.A (Eukaryotic translation initiation factor 4C): (RNAi) WBPaper00040559
- emb-9 (Collagen alpha-1(IV) chain): (RNAi) WBPaper00040559
- exos-3 (Exosome complex component RRP40): (RNAi) WBPaper00040559
- exos-7 (Ribosomal RNA-processing protein 42): (RNAi) WBPaper00040559
- F10E9.4 (uncharacterized protein): (RNAi) WBPaper00040559
- F10E9.5 (uncharacterized protein): (RNAi) WBPaper00040559
- F26E4.4 (DNA-directed RNA polymerase III subunit RPC4): (RNAi) WBPaper00040559
- F27C1.3 (Dauer Up-Regulated): (RNAi) WBPaper00040559
- F31D4.2 (Sugar phosphate phosphatase): (RNAi) WBPaper00040559
- F42C5.9 (PH domain-containing protein): (RNAi) WBPaper00040559
- F54E7.10 (ncRNA): (RNAi) WBPaper00040559
- F54E7.11 (ncRNA): (RNAi) WBPaper00040559
- F56F4.t1 (tRNA-Tyr): (RNAi) WBPaper00040559
- F57B10.8 (Activator of basal transcription 1): (RNAi) WBPaper00040559
- fat-7 (Delta(9)-fatty-acid desaturase fat-7): (RNAi) WBPaper00040559
- fath-1 (Fatty acid 2-hydroxylase): (RNAi) WBPaper00040559
- garr-1 (putative H/ACA ribonucleoprotein complex subunit 1-like protein): (RNAi) WBPaper00040559
- glp-4 (Valine--tRNA ligase): (RNAi) WBPaper00040559
- H06I04.3 (Putative rRNA methyltransferase;rRNA methyltransferase): (RNAi) WBPaper00040559
- K01A6.4 (Glycine Rich Secreted Protein): (RNAi) WBPaper00040559
- K12H4.3 (Ribosome biogenesis protein BRX1 homolog): (RNAi) WBPaper00040559
- let-611 (DNA-directed RNA polymerase III subunit RPC3): (RNAi) WBPaper00040559
- let-716 (rRNA biogenesis protein RRP5): (RNAi) WBPaper00040559
- nbs-1 (FHA domain-containing protein): (RNAi) WBPaper00040559
- ncbp-1 (Nuclear cap-binding protein subunit 1): (RNAi) WBPaper00040559
- nol-16 (Nucleolar protein 16): (RNAi) WBPaper00040559
- nola-3 (Putative H/ACA ribonucleoprotein complex subunit 3): (RNAi) WBPaper00040559
- nst-1 (Guanine nucleotide-binding protein-like 3 homolog): (RNAi) WBPaper00040559
- pbs-2 (Proteasome subunit beta): (RNAi) WBPaper00040559
- pdcd-2 (MYND-type domain-containing protein): (RNAi) WBPaper00040559
- pelo-1 (Protein pelota homolog): (allele) WBPaper00053553
- pept-3 (Peptide transporter 3): (RNAi) WBPaper00040559
- pigb-1 (Mannosyltransferase): (RNAi) WBPaper00040559
- popl-1 (Ribonucleases P/MRP protein subunit popl-1): (RNAi) WBPaper00040559
- pqn-41 (Polyglutamine-repeat protein pqn-41): (RNAi) WBPaper00040559
- R10H10.7 (TTI1 C-terminal TPR domain-containing protein): (RNAi) WBPaper00037111
- rha-2 (Putative ATP-dependent RNA helicase rha-2): (RNAi) WBPaper00040559
- rpac-19 (putative DNA-directed RNA polymerases I and III subunit RPAC2): (RNAi) WBPaper00040559
- rpac-40 (DNA-directed RNA polymerases I and III subunit RPAC1): (RNAi) WBPaper00040559
- rpc-2 (DNA-directed RNA polymerase subunit beta): (RNAi) WBPaper00040559
- rpl-17 (Large ribosomal subunit protein uL22): (RNAi) WBPaper00040559
- rpl-18 (Large ribosomal subunit protein eL18): (RNAi) WBPaper00040559
- rpl-23 (Large ribosomal subunit protein uL14): (RNAi) WBPaper00040559
- rpl-36A (Large ribosomal subunit protein eL42): (RNAi) WBPaper00040559
- rpl-37.1 (Ribosomal protein L37): (RNAi) WBPaper00040559
- rpl-37.2 (Large ribosomal subunit protein eL37): (RNAi) WBPaper00040559
- rpl-5 (Large ribosomal subunit protein uL18): (RNAi) WBPaper00040559
- rpl-7A (Large ribosomal subunit protein eL8): (RNAi) WBPaper00040559
- rpl-8 (Large ribosomal subunit protein uL2): (RNAi) WBPaper00040559
- rpl-9 (Large ribosomal subunit protein uL6): (RNAi) WBPaper00040559
- rplp-0 (Large ribosomal subunit protein uL10): (RNAi) WBPaper00040559
- rpoa-12 (DNA-directed RNA polymerase subunit): (RNAi) WBPaper00040559
- rps-12 (Small ribosomal subunit protein eS12): (RNAi) WBPaper00040559
- rps-15A (Ribosomal Protein, Small subunit): (RNAi) WBPaper00040559
- rps-17 (Small ribosomal subunit protein eS17): (RNAi) WBPaper00040559
- rps-2 (Small ribosomal subunit protein uS5): (RNAi) WBPaper00040559
- rps-21 (Small ribosomal subunit protein eS21): (RNAi) WBPaper00040559
- rps-24 (Small ribosomal subunit protein eS24): (RNAi) WBPaper00040559
- rps-28 (Small ribosomal subunit protein eS28): (RNAi) WBPaper00040559
- rps-5 (Small ribosomal subunit protein uS7): (RNAi) WBPaper00040559
- rrp-8 (Ribosomal RNA-processing protein 8): (RNAi) WBPaper00040559
- rrsr-1 (Ribosome biogenesis regulatory protein homolog): (RNAi) WBPaper00040559
- ruvb-1 (RuvB-like 1): (RNAi) WBPaper00037111; (RNAi) WBPaper00040559
- ruvb-2 (RuvB-like 2): (RNAi) WBPaper00037111
- sars-2 (serine--tRNA ligase): (RNAi) WBPaper00040559
- skih-2 (Helicase SKI2W): (allele) WBPaper00053553
- sknr-1 (BZIP domain-containing protein): (RNAi) WBPaper00040559
- smg-1 (Serine/threonine-protein kinase smg-1): (allele) WBPaper00001192; (RNAi) WBPaper00040559
- smg-2 (Regulator of nonsense transcripts 1): (allele) WBPaper00001192; (RNAi) WBPaper00029295; (RNAi) WBPaper00037111; 2 more
- smg-3 (MIF4G domain-containing protein): (allele) WBPaper00001192
- smg-4 (UPF3 domain-containing protein): (allele) WBPaper00001192; (RNAi) WBPaper00040559
- smg-5 (PIN domain-containing protein): (allele) WBPaper00001192; (RNAi) WBPaper00040559
- smg-6 (PIN domain-containing protein;PINc domain-containing protein): (allele) WBPaper00001192
- smg-8 (Nonsense-mediated mRNA decay factor SMG8): (RNAi) WBPaper00033152; (RNAi) WBPaper00037111
- smgl-1 (Neuroblastoma-amplified sequence): (RNAi) WBPaper00029295
- smgl-2 (ATP-dependent RNA helicase DHX34): (RNAi) WBPaper00029295; (RNAi) WBPaper00040559
- smn-1 (Tudor domain-containing protein): (RNAi) WBPaper00040559
- snrp-3 (U1 small nuclear ribonucleoprotein C): (RNAi) WBPaper00040559
- spcs-1 (Signal peptidase complex subunit 1): (RNAi) WBPaper00040559
- T07A9.14 (Small ribosomal subunit protein eS24): (RNAi) WBPaper00040559
- T25G3.3 (60S ribosomal export protein NMD3): (RNAi) WBPaper00040559
- tag-151 (Pre-rRNA-processing protein TSR1 homolog): (RNAi) WBPaper00040559
- trd-1 (Tetratricopeptide repeat-containing protein trd-1): (RNAi) WBPaper00040559
- tsr-1 (Xpo1 domain-containing protein): (RNAi) WBPaper00040559
- ubc-7 (putative ubiquitin-conjugating enzyme E2 7): (RNAi) WBPaper00040559
- utp-14 (Small-subunit processome): (RNAi) WBPaper00040559
- vha-17 (V-type proton ATPase subunit e): (RNAi) WBPaper00040559
- vps-36 (Vacuolar protein-sorting-associated protein 36): (RNAi) WBPaper00040559
- Y24D9A.10 (ncRNA): (RNAi) WBPaper00040559
- Y24D9A.9 (ncRNA): (RNAi) WBPaper00040559
- Y44F5A.1 (WD repeat-containing protein 55): (RNAi) WBPaper00040559
- Y45F10D.7 (Small-subunit processome Utp21 domain-containing protein): (RNAi) WBPaper00040559
- Y49F6B.2 (Fcf2 pre-rRNA processing C-terminal domain-containing protein): (RNAi) WBPaper00040559
- Y61A9LA.10 (Bms1-type G domain-containing protein): (RNAi) WBPaper00040559
- Y75B8A.7 (U3 small nucleolar ribonucleoprotein MPP10): (RNAi) WBPaper00040559
- Y77E11A.7 (Dynein heavy chain;Dynein heavy chain 1, axonemal;PHD finger protein 10;SET domain-containing protein): (RNAi) WBPaper00040559
- Y92H12BL.1 (TRAM domain-containing protein;Threonylcarbamoyladenosine tRNA methylthiotransferase): (RNAi) WBPaper00040559
- ZK1127.4 (Protein BCCIP homolog): (RNAi) WBPaper00040559
